JADE2 (Homo sapiens): relations recorded in curated interaction databases

JADE2 interacts with AARSD1 (IntAct/BioGRID) [PMID 26186194, 28514442, 33961781]; ASH2L (BioGRID) [PMID 23508102]; ASXL2 (BioGRID) [PMID 24981860]; BRD1 (BioGRID) [PMID 24981860]; BRPF1 (BioGRID) [PMID 24981860]; BRPF3 (BioGRID) [PMID 24981860]; CBX1 (IntAct/BioGRID) [PMID 26496610]; CBX8 (IntAct/BioGRID) [PMID 32296183]; CCDC88A (IntAct/BioGRID) [PMID 26186194, 28514442, 33961781]; CCDC93 (IntAct/BioGRID) [PMID 26186194, 28514442, 33961781]; CCP110 (BioGRID) [PMID 26186194]; CDCA7L (IntAct/BioGRID) [PMID 32296183]; CSNK2A1 (IntAct/BioGRID) [PMID 32296183]; CSNK2A2 (BioGRID) [PMID 24981860]; DDX39A (BioGRID) [PMID 32393512]; FBXO7 (BioGRID) [PMID 27503909]; FGFR1OP2 (IntAct/BioGRID) [PMID 26496610]; FOS (IntAct) [PMID 32814053]; GAS2L2 (IntAct/BioGRID) [PMID 32296183]; GORASP2 (IntAct/BioGRID) [PMID 25416956]; GRB2 (IntAct) [PMID 32814053]; H2BC17 (BioGRID) [PMID 24981860]; H3-4 (BioGRID) [PMID 23281010]; HNRNPL (BioGRID) [PMID 28611215]; ING3 (IntAct/BioGRID) [PMID 26186194, 26496610, 28514442, 33961781].
JADE2 interacts with ING4 (IntAct/BioGRID) [PMID 16387653, 20211142, 24981860, 26186194, 26496610, 28514442 and 3 more]; ING5 (IntAct/BioGRID) [PMID 16387653, 21516116, 24981860, 25416956, 26186194, 28514442 and 3 more]; JADE1 (BioGRID) [PMID 24981860]; JADE3 (BioGRID) [PMID 24981860]; KAT6A (BioGRID) [PMID 24981860]; KAT6B (BioGRID) [PMID 24981860]; KAT7 (IntAct/BioGRID) [PMID 16387653, 24981860, 26186194, 27270040, 28514442, 30833792 and 1 more]; LRPAP1 (BioGRID) [PMID 33961781]; MEAF6 (IntAct/BioGRID) [PMID 24981860, 26186194, 28514442, 30833792, 32296183, 33961781]; MEN1 (BioGRID) [PMID 23508102, 35850772]; MYO5C (IntAct/BioGRID) [PMID 26186194, 28514442, 33961781]; MYO9A (IntAct/BioGRID) [PMID 26186194, 28514442, 33961781]; NOP56 (IntAct/BioGRID) [PMID 26496610]; PACSIN1 (IntAct/BioGRID) [PMID 20936779, 31413325]; PIK3C3 (IntAct/BioGRID) [PMID 26186194, 28514442, 33961781]; PIK3R4 (IntAct/BioGRID) [PMID 26186194, 28514442, 33961781]; PTGES3L-AARSD1 (IntAct/BioGRID) [PMID 26186194, 28514442, 33961781]; SASH1 (BioGRID) [PMID 30480076]; SNAP29 (BioGRID) [PMID 30833792]; TEDC1 (IntAct/BioGRID) [PMID 26186194, 28514442, 33961781]; TTC3 (IntAct) [PMID 35914814]; VIRMA (BioGRID) [PMID 29507755]; ZBTB3 (IntAct/BioGRID) [PMID 20211142]; ZBTB5 (IntAct/BioGRID) [PMID 20211142]; ZNF417 (IntAct/BioGRID) [PMID 32296183].
JADE2 interacts with ZNF496 (IntAct/BioGRID) [PMID 20211142].
JADE2 is affected by zinc(2+) (IntAct) [PMID 14681455, 16387653, 22144582].
JADE2 is in a complex with ING4 (IntAct/CORUM) [PMID 14681455, 16387653, 22144582]; ING5 (IntAct/CORUM) [PMID 14681455, 16387653, 22144582]; KAT7 (IntAct/CORUM) [PMID 14681455, 16387653, 22144582]; MEAF6 (IntAct/CORUM) [PMID 14681455, 16387653, 22144582].